Therapeutic Target Database, clinical trial target

Drugs by highest clinical status
Phase 1: Glucose-6-Phosphate (inhibitor)
Investigative: Glutamine Hydroxamate (inhibitor); 2-Deoxy-2-Amino Glucitol-6-Phosphate (inhibitor); Glucosamine 6-Phosphate (inhibitor); Alpha-D-Glucose-6-Phosphate (inhibitor); 2-(N-Morpholino)-Ethanesulfonic Acid (inhibitor); 2-Methyl-2,4-Pentanediol (inhibitor); Acetate Ion (inhibitor)

Function: Catalyzesthe first step in hexosamine metabolism, converting fructose-6P into glucosamine-6P using glutamine as a nitrogen source.
EC number: EC 2.6.1.16
Class: Transaminase
Synonyms: glmS; L-glutamine-D-fructose-6-phosphate amidotransferase; Hexosephosphate aminotransferase; Glucosamine--fructose-6-phosphate aminotransferase; GFAT; D-fructose-6-phosphate amidotransferase
Gene: Bact glmS
Target: Bacterial Glucosamine-6-phosphate synthase (Bact glmS)
